Organism: Homo sapiens
Source: Harmonizome dataset HMDB Metabolites of Enzymes
Set type: metabolite
Association: protein-metabolite associations by manual literature curation
Measurement: association by literature curation

Genes (34):
APOA1, APOA4, APOA5, APOB, APOC3, APOE, CD36, CEL, CES1, CETP, CPT1A, CPT1B, CPT2, DGAT1, DGAT2, LIPA, LIPC, LIPE, LIPF, LIPG, LPL, MGLL, MOGAT1, MOGAT2, MOGAT3,
MTTP, P4HB, PLB1, PNLIP, PNLIPRP1, PNLIPRP2, PNPLA3, PNPLA4, SLC27A1

Gene set: TG(22:4(7Z,10Z,13Z,16Z)/16:1(9Z)/22:5(4Z,7Z,10Z,13Z,16Z))
Link: http://www.hmdb.ca/metabolites/HMDB54713
